# SREBP-SCAP complex

Organism: Drosophila melanogaster
Source: Gene Ontology annotations
Aspect: cellular component
Evidence codes: IBA biological aspect of ancestor; NAS non-traceable author statement

A protein complex formed by the association of sterol regulatory element binding protein (SREBP) and SREBP-cleavage-activating protein (SCAP) in the ER membrane; in the absence of sterols, the SREBP-SCAP complex is packaged into COPII vesicles and travels to the Golgi apparatus to be processed.

Genes annotated directly (2):
- SCAP (SREBP cleavage activating protein): part of, NAS PMID:11988566; IBA
- SREBP (Sterol regulatory element binding protein): part of, NAS PMID:11988566

Identifier: GO:0032936
Synonyms: Sre1-Scp1 complex
Parent terms: is a membrane protein complex
